Organism: Mus musculus
Source: Enrichr library Allen Brain Atlas
Set type: genes expressed above or below the brain average in a brain structure
Resource: http://www.brain-map.org/

Up-regulated or higher (301):
A4galt, Aanat, Abca7, Abcb11, Abcc2, Abtb2, Adcy7, Adgrf1, Adhfe1, Adm, Agbl1, Agpat2, Agpat3, Aif1, Aifm2, Akna, Alox12, Anln, Apaf1, Apol6, Armcx5, Art3, Asb2, Aspn, Atp2c2,
Awat1, Bace2, Bach2, Barx2, Bean1, Bend3, Bin3, Bpifa3, Bpifb1, Bpnt2, Brdt, C16ORF58, C16ORF92, C1ORF64, C1qtnf6, C2cd2, C3ORF14, Calcb, Capn3, Caskin2, Casp8, Casp8ap2, Ccdc110, Ccdc66, Cct8,
Cd3e, Cd46, Cd80, Cda, Cdc5l, Cenpp, Cep57, Cgn, Chodl, Cimap1a, Clhc1, Cndp1, Cngb3, Cnih3, Colec12, Corin, Cpap, Cpt1a, Cradd, Creb3l1, Ctf1, Cth, Ctsw, Cyp26b1, Ddr1,
Ddt, Dennd2c, Dhrs13, Dmac2l, Dmbx1, Dnajb7, Drc10, Dtl, Dut, Edil3, Ehf, Eif4ebp3, Elf4, Eno4, Ercc8, Ess2, Esyt1, Etv3, Etv6, Fam170a, Fam170b, Fam174a, Fanca, Fech, Fes,
Fgf13, Fgf15, Fgf20, Fggy, Fktn, Frs3, Fut4, Gab1, Gbx2, Gemin5, Gja8, Glt1d1, Gpsm3, Gpx7, H3c8, Hacd1, Hdhd3, Hes2, Hlx, Hmga1, Hoxa2, Hscb, Hsf4, Hspa12b, Hspb1,
Iho1, Ikzf1, Il20ra, Il21, Itpr3, Jkamp, Kcp, Kctd5, Klhl15, Klhl24, Krt17, Krt35, Layn, Letmd1, Lgals1, Lin54, Lipt2, Lrrc15, Lrrc34, Lrrc49, Lrriq4, Lsm6, Ly75, Mbd3l1, Mc3r,
Mcm3, Med8, Mki67, Mlxipl, Mogat1, Mpzl3, Mr1, Mrpl22, Mrps2, Msh5, Msh6, Mtbp, Mthfd2, Myb, Ndufaf1, Ndufaf2, Nfatc2ip, Nfe2l2, Nipal4, Myc, Npc1l1, Nucb1, Ocm, Olfm4, Optn,
OR13C8, Or6s1, Osgepl1, Otog, P2rx6, Padi2, Palb2, Patl2, Pdgfd, Pdpn, Pex11b, Pla2g4d, Pld5, Polr1c, Prodh2, Prrx2, Prss21, Prss42, Prss56, Psapl1, Ptafr, Ptpn18, Ptprt, Rasgrp3, Rbbp5,
Rbm3, Rcl1, Rhbdf1, Rin3, Rnf222, Rpia, Rpp40, Ryr3, S100a4, Samd11, Saxo1, Sec16b, Sec24a, Selenov, Sema4a, Sema4c, Sephs1, Sfmbt2, Sfrp1, Sfrp2, Shh, Slc10a5, Slc12a7, Slc12a8, Slc16a10,
Slc18a3, Slc22a13, Slc22a15, Slc23a3, Slc25a31, Slc25a34, Slc26a1, Slc27a2, Slc27a4, Slc35b2, Slc35h1, Slc39a9, Slc4a8, Rft1, SLCO6A1, Snx6, Spata3, Spesp1, Spmap2, Sprr1a, Sprr3, St8sia4, Stat1, Stil, Suv39h2,
Sync, Syt8, Taar2, Taf13, TAS2R1, Tas2r146-ps1, Tbx10, Tbx21, Tcfl5, Tex28, Tgfb3, Tgm5, Tie1, Tinag, Tiparp, Tle6, Tmc4, Tmem114, Tmem160, Tmem43, Tmf1, Top2a, Tprkb, Trim25, Trmt11,
Troap, Trpv1, Tshb, Tssc4, Ttc34, Ube2g2, Vegfb, Vnn1, Vrtn, Wdr81, Wee2, Wnt10b, Wnt2b, Wnt8b, Yars1, Ywhaz, Zc3hav1l, Zfp41, Zfp503, Zfp513, Zfp750, Zfp786, ZNF251, ZNF408, ZNF502,
Znrd2

Down-regulated or lower (300):
Tram1, Ppa2, H4c16, Vav3, Gpr39, Selenom, Plekha4, Pcnx1, SLFN12L, Rbm8a, Ptprz1, Fabp7, Trp53rkb, Fam161b, Slc37a3, Clptm1, Apoh, Klhdc9, Bmp6, Inpp5d, Rab3a, Brwd3, Grk6, Kif6, Npb,
Kcnn4, C2ORF80, Rrp7a, Arhgef5, Slc46a3, Ptpn13, Mettl25b, Snrpa1, Mis12, Tmem47, C11ORF68, Zc3h10, Arhgap23, Zcchc18, Adipoq, Rac1, Npepps, Xrcc4, Fancd2, Septin12, Lysmd4, Snx30, Anpep, Slc30a2, Usp4,
Snrnp70, Psmd14, Dnmt1, C19ORF70, Azgp1, Epha10, Jak2, Rfc1, Rsl1d1, Fzd7, Ly6g5b, Agxt, Taf9b, Gsk3b, Galt, Zfp706, Cenpm, Cpt1b, Rpe, Sfrp5, Epha5, Sirpb1a, Chit1, Pkhd1, Bcl7a,
Slc30a1, KIAA1804, Polk, Htr7, Ldb2, Sorcs3, Chl1, Sec13, Mei4, Gga1, Dcaf12, Spam1, CES3, Mri1, B3gnt3, Map3k9, Mllt3, F3, C2cd2l, Ifit2, Ddb2, Dmrtb1, Tspyl4, Tdrd1, Whamm,
Ext2, Sirt6, Inha, Mindy2, Pop1, Ccnj, Olfml3, Sys1, Pirb, Sdc3, Creb3l4, Ccdc89, Mrpl43, Hsf5, Zfand6, Mau2, Iqgap1, Chpf2, Taf8, Ednrb, Nono, Sdhaf2, Suz12, Rpl22, Cybb,
Prokr1, Osbp2, Usp32, Tmem120a, Dnajb8, Ankrd7, Ces4a, Atad3a, Cmklr2, Kcnk16, Itga2, Copb1, Mettl16, Nudt3, Snx2, Serpinf2, Mif4gd, Cps1, Zfp280d, Tmem119, Kdelr1, Cd84, Iffo2, Zfp407, Zfp46,
Kras, Mgat4c, Mrpl16, Tex9, Txnl4a, Pdx1, Smad9, Flcn, Tmem116, Slc35e4, Ptges2, FAHD2B, Mmp10, Ca13, Ctu1, Chtf8, Polm, Stk16, Cabp5, Atcay, Ccdc39, Coq10b, Sh2d6, Armcx6, Cltrn,
Bpifb4, Fkbp11, Etf1, Macroh2a1, Prpf6, Sh3rf2, Pdzrn4, Lrpap1, Elk4, Ncoa3, Anapc5, Utp23, Spag7, Atad1, Srrt, Zswim1, Tent5a, Tmem222, Nhlh2, Krt5, Gucy2f, Sec22a, Spats2, Trim17, Arfgap1,
Lrrc1, Mrpl36, Setx, Nfkbiz, Ankrd42, Creb3l2, Tmem167b, Rnase1, Mrps16, Adgrv1, Med25, Sat1, Usp43, Ubl7, Stat6, C14ORF79, Cavin4, C16ORF70, Acad8, Gtpbp6, Or51i1, C1ORF54, Togaram2, Pcdh1, Lrp1,
Usp26, HIST1H2BO, Megf6, Glt8d1, Igfbp5, C11ORF54, Prrt4, Tmeff2, Srpk2, Tmem164, Cpox, Rbp3, Tagap, Rassf10, Cavin3, Ccnl2, Myo3a, Tbcb, Dcaf1, Ebf4, Vps25, Pgpep1, Dnai4, Ehhadh, Dnajc10,
Spata1, Slc26a11, Itga4, Pola1, Calhm2, Vsig4, Tdg, Fndc8, Plekhb1, B9d2, Cenpe, Rac3, Sspn, Six3, Pramel13, Tia1, Edn2, Piwil2, Vasp, Armc1, Alas1, Eif2b5, Exosc10, Ooep, Senp6,
Matn4, Rabepk, Pabpn1, Nagpa, Lnx2, Asgr2, Mmp12, Hvcn1, Cdca2, Cdc23, Nos2, Ddx18, Pdzd4, Dhx8, Cbx7, Gsg1, Lamc3, Fam20b, Rimbp2, Med9, Tacc3, Tmem17, Mta1, Nipal2, Hpse2

Gene set: intermediate stratum of r10BI
